# CTD-2033A16.1

Organism: Homo sapiens
Source: miEAA, NPInter mature

microRNAs (6):
hsa-miR-7-2-3p hsa-miR-3139 hsa-miR-216a-3p hsa-miR-488-3p hsa-miR-28-3p hsa-miR-532-3p
